RFPL4B (Homo sapiens): relations recorded in curated interaction databases

RFPL4B interacts with AMBRA1 (IntAct/BioGRID) [PMID 26186194, 28514442, 33961781]; C15orf39 (IntAct/BioGRID) [PMID 26186194, 28514442, 33961781]; CHD8 (IntAct/BioGRID) [PMID 26186194, 28514442, 33961781]; DDA1 (IntAct/BioGRID) [PMID 28514442]; DDX11L8 (BioGRID) [PMID 26186194]; EGLN1 (BioGRID) [PMID 26186194]; FAM90A1 (IntAct/BioGRID) [PMID 26186194, 28514442, 33961781]; GLUD2 (BioGRID) [PMID 33961781]; HDAC3 (IntAct/BioGRID) [PMID 26186194, 28514442]; JMJD4 (IntAct/BioGRID) [PMID 26186194, 28514442, 33961781]; KAT14 (IntAct/BioGRID) [PMID 26186194, 28514442, 33961781]; KDM3B (IntAct/BioGRID) [PMID 26186194, 28514442, 33961781]; KRBA1 (IntAct/BioGRID) [PMID 26186194, 28514442, 33961781]; LIMD1 (IntAct/BioGRID) [PMID 26186194, 28514442]; LONRF3 (IntAct/BioGRID) [PMID 26186194, 28514442, 33961781]; LRIF1 (IntAct/BioGRID) [PMID 26186194, 28514442, 33961781]; MGA (IntAct/BioGRID) [PMID 26186194, 28514442]; MIOS (IntAct/BioGRID) [PMID 26186194, 28514442, 33961781]; NCOR1 (BioGRID) [PMID 26186194]; PER1 (BioGRID) [PMID 26186194]; PML (BioGRID) [PMID 26186194]; POLR2J (BioGRID) [PMID 26186194]; POLR3K (IntAct/BioGRID) [PMID 26186194, 28514442, 33961781]; POTEF (BioGRID) [PMID 33961781]; QRICH1 (BioGRID) [PMID 26186194, 33961781].
RFPL4B interacts with RFPL4A (IntAct/BioGRID) [PMID 26186194, 28514442, 33961781]; SALL1 (BioGRID) [PMID 26186194, 33961781]; SALL2 (IntAct/BioGRID) [PMID 26186194, 28514442, 33961781]; SATB2 (IntAct/BioGRID) [PMID 26186194, 28514442, 33961781]; SIMC1 (IntAct/BioGRID) [PMID 26186194, 28514442]; TAB1 (IntAct/BioGRID) [PMID 26186194, 28514442]; TAB2 (IntAct/BioGRID) [PMID 26186194, 28514442, 33961781]; TRIM24 (IntAct/BioGRID) [PMID 26186194, 28514442]; TRMT1 (IntAct/BioGRID) [PMID 26186194, 28514442]; WDCP (BioGRID) [PMID 26186194]; YEATS2 (IntAct/BioGRID) [PMID 26186194, 28514442, 33961781]; ZBTB10 (IntAct/BioGRID) [PMID 26186194, 28514442, 33961781]; ZBTB9 (BioGRID) [PMID 33961781]; ZKSCAN1 (IntAct/BioGRID) [PMID 26186194, 28514442, 33961781]; ZMYM6 (IntAct/BioGRID) [PMID 26186194, 28514442, 33961781]; ZNF195 (IntAct/BioGRID) [PMID 26186194, 28514442, 33961781]; ZNF281 (BioGRID) [PMID 26186194, 33961781]; ZNF302 (IntAct/BioGRID) [PMID 28514442, 33961781]; ZNF324 (IntAct/BioGRID) [PMID 26186194, 28514442]; ZNF446 (IntAct/BioGRID) [PMID 26186194, 28514442, 33961781]; ZNF784 (IntAct/BioGRID) [PMID 26186194, 28514442, 33961781]; ZZZ3 (IntAct/BioGRID) [PMID 26186194, 28514442, 33961781].